melatonin binding
Macaca mulatta, Gene Ontology annotations

Binding to melatonin.

Identifier: GO:1904408
Parent terms: is a binding
Aspect: molecular function
Evidence codes: IEA electronic annotation

Genes annotated directly (1):
- NQO2 (N-ribosyldihydronicotinamide:quinone dehydrogenase 2): enables, IEA
